Organism: Homo sapiens
Source: Enrichr library lncHUB lncRNA Co-Expression
Set type: genes whose expression correlates most with the named gene across public RNA-seq samples
Resource: https://amp.pharm.mssm.edu/lnchub/

Genes (100):
AFG2A ASB18 CATSPER2 CATSPER4 CBLL2 CD160 CHORDC1 CRX CST8 CYLC2 DAOA DCP1A DEFB105A DEFB118 DEPDC4 DKKL1 ETDC EXD1 FAM221B FBXO48 FEM1C GALNTL5 GJD4 GLT6D1 GOLGA6A
GOLGA6B GOLGA6C GOLGA6D GOLGA6L2 GOLGA8F GOLGA8G GPR52 GSTT4 IL23R KIR3DX1 LCLAT1 LCOR LIN7C LYPD4 MMS22L MRPL42 MSANTD1 MTRNR2L3 MTRNR2L4 NCR1 NEK5 NFILZ NOPCHAP1 NTMT2 OCLM
OR10A5 OR10K1 OR1L6 OR2AG1 OR2B3 OR4K2 OR5A1 OR5AP2 OR5W2 OR6A2 OR6C65 OR6S1 OR9Q1 OTUD3 PBOV1 PCDHB1 PLEKHA3 POU2F1 POU5F2 PROP1 PRSS37 PRSS48 PTCH2 PUS7L RAD51B
RBMX2 RPS6KA5 SAMD5 SCLT1 SEC14L3 SHOX SLC19A4P SLC30A7 SLC35G3 SLC35G4 SLC35G5 SLC36A3 SPATA12 SPATA3 SREK1IP1 TAAR5 TEX54 TMEM225 TMEM271 TRIM75 TVP23C UBE3D XPNPEP3 ZBTB7A ZIM3

Gene set: TRIM36-IT1
